microRNA set: IFRD1
Species: Homo sapiens
Database: miEAA, miRTarBase mature

microRNAs (43):
- hsa-miR-373-5p
- hsa-miR-6130
- hsa-miR-4524b-3p
- hsa-miR-16-5p
- hsa-miR-29b-3p
- hsa-miR-192-5p
- hsa-miR-499b-5p
- hsa-miR-30a-5p
- hsa-miR-4423-5p
- hsa-miR-6127
- hsa-miR-580-5p
- hsa-miR-3529-5p
- hsa-miR-616-5p
- hsa-miR-545-3p
- hsa-miR-1182
- hsa-miR-7156-5p
- hsa-miR-6858-3p
- hsa-miR-4650-3p
- hsa-miR-372-5p
- hsa-miR-29a-3p
- hsa-miR-3663-5p
- hsa-miR-6131
- hsa-miR-26b-5p
- hsa-miR-4774-5p
- hsa-miR-6501-5p
- hsa-miR-29c-3p
- hsa-miR-4510
- hsa-miR-371a-5p
- hsa-miR-4781-3p
- hsa-miR-6832-5p
- hsa-miR-4490
- hsa-miR-6129
- hsa-miR-379-5p
- hsa-miR-617
- hsa-miR-6133
- hsa-miR-6843-3p
- hsa-miR-3663-3p
- hsa-let-7b-5p
- hsa-miR-4451
- hsa-miR-4524a-3p
- hsa-miR-371b-5p
- hsa-miR-744-3p
- hsa-miR-6848-3p
